Phenotype: decreased chromatin silencing at centromere otr1R
Species: Schizosaccharomyces pombe
Database: PomBase single-locus phenotype annotations
Description: A cellular process phenotype observed in the vegetative growth phase of the life cycle in which chromatin silencing at centromere outer repeat regions is decreased at the right outer repeat region (otr1R) of the centromere.
Identifier: FYPO:0006993
Synonyms: decreased centromere outer repeat region chromatin silencing at otr1R; decreased chromatin silencing at centromere otr1R during vegetative growth; decreased chromatin silencing at centromere otr1R region; decreased chromatin silencing at centromeric otr1R; decreased heterochromatic silencing at centromere otr1R; decreased heterochromatin silencing at centromere otr1R
Parent terms: is a decreased chromatin silencing at centromere outer repeat

Genes whose perturbation gives this phenotype (14):
- mot2 (CCR4-Not complex subunit Mot2): mot2delta (deletion, reporter gene assay) PMID:37279920
- pst1 (Clr6 I prime and Rpd3L histone deacetylase complex subunit Pst1): pst1-1 (partial_amino_acid_deletion, Not assayed or wild type, cell growth assay) PMID:12526748
- stc1 (CLRC complex-Argonaute linker protein Stc1): stc1delta (deletion, reporter gene assay) PMID:23613586; stc1-deltaZF2 (partial_amino_acid_deletion, Not assayed or wild type, reporter gene assay) PMID:23613586; stc1-deltaZF1 (partial_amino_acid_deletion, Not assayed or wild type, reporter gene assay) PMID:23613586; 1 more
- set1 (histone H3-K4 methyltransferase Set1): set1delta (deletion, reporter gene assay) PMID:20299449
- cut3 (condensin complex SMC subunit Smc4): cut3-477 (amino_acid_mutation, Not assayed or wild type, reporter gene assay) PMID:26832414
- ago1 (argonaute): ago1-F276A (amino_acid_mutation, Not assayed or wild type, reporter gene assay) PMID:17310250; ago1-D580A (amino_acid_mutation, Not assayed or wild type, reporter gene assay) PMID:17310250; ago1delta (deletion, reporter gene assay) PMID:17310250; 2 more
- arb1 (argonaute inhibitor protein 1): arb1delta (deletion, reporter gene assay) PMID:17310250
- cul4 (CLRC complex subunit, cullin 4): cul4-1 (fusion_or_chimera, Not assayed or wild type, reporter gene assay) PMID:31468675
- pob3 (histone H2A-H2B chaperone, FACT complex subunit Pob3): pob3delta (deletion, reporter gene assay) PMID:17614284
- arb2 (argonaute binding protein 2): arb2delta (deletion, reporter gene assay) PMID:17310250
- clr4 (histone lysine H3-K9 methyltransferase (Suv39) Clr4): clr4-I418P (amino_acid_mutation, Not assayed or wild type, reporter gene assay) PMID:28682306; clr4-IDR-Mut3 (amino_acid_mutation, Not assayed or wild type, reporter gene assay) PMID:40923761; clr4-IDR-Mut2 (amino_acid_mutation, Not assayed or wild type, reporter gene assay) PMID:40923761; 3 more
- asf1 (histone H3-H4 chaperone Asf1): asf1-1 (amino_acid_mutation, Not assayed or wild type, reporter gene assay) PMID:39878217
- hht2 (histone H3 h3.2): hht2-K4R (amino_acid_mutation, Not assayed or wild type, reporter gene assay) PMID:20299449
- caf1 (CCR4-NOT core DEDD family RNase subunit Caf1): caf1delta (deletion, reporter gene assay) PMID:37279920; caf1delta (deletion, quantitative PCR) PMID:37279920
